Gene list: WM1552C
Species: Homo sapiens
Database: Harmonizome dataset COSMIC Cell Line Gene CNV Profiles
Description: disease: primary superficial spreading melanoma in radial growth phase/vertical growth phase (Cell Line Ontology, CLO_0009614)
Set type: cell line
Association: gene-cell line associations by copy number variation of gene across cell lines
Measurement: copy number variation by microarray

High copy number (5):
- LCE3D (late cornified envelope 3D)
- PKP2 (plakophilin 2)
- DNM1L (dynamin 1L)
- SYT10 (synaptotagmin 10)
- YARS2 (tyrosyl-tRNA synthetase 2)

Low copy number (28):
PARD3 MIR4473 MLLT3 MIR4474 MIR491 SNORA30 OR2T11 FOCAD OR2T10 HACD4 IFNB1 IFNW1 IFNA21 IFNA4 IFNA17 IFNA16 IFNA10 IFNA7 IFNA14 IFNA22P IFNA5 KLHL9 IFNA6 IFNA13 IFNA2
IFNA8 IFNA1 IFNE
